profenofos
Homo sapiens, Harmonizome dataset CTD Gene-Chemical Interactions

An organophosphate insecticide that has formula C11H15BrClO3PS. (Chemical Entities of Biological Interest Ontology, CHEBI_38845)

Link: http://ctdbase.org/detail.go?type=chem&acc=C024273
Set type: chemical
Association: gene-chemical associations by manual literature curation
Measurement: association by literature curation

Genes (10):
ACHE, BCHE, CASP3, CYP2B6, CYP2C19, CYP2C9, CYP2E1, CYP3A4, FAAH, NCEH1
